Gene list: 17096850-Table2
Species: Homo sapiens
Database: Harmonizome dataset GeneSigDB Published Gene Signatures
Study: PMID:17096850
Link: http://genesigdb.org/genesigdb/signaturedetail.jsp?signatureId=17096850-Table2
Set type: PubMedID
Association: gene-PubMedID associations by PubMedID of publication reporting gene signature
Measurement: association by data aggregation

Genes (50):
PRKCI RARB VDR DPYSL2 ARL5A GMIP SNX1 GLRX2 GJA1 TACSTD2 CAP1 PRDX4 ASB9 RAB35 NPAS2 TDP2 RHOQP2 MAPRE2 GNB5 RHOD EDN1 TNFSF9 TXN ADORA2B MDK
TNFRSF10B BAG1 PIK3R3 PDE4B MST1R NSMAF LPAR2 ARL3 SQSTM1 INPP4B TRAF5 ELMO1 GNG11 TGFBRAP1 CAMK1 IPO7 NUDT11 P2RY2 RBFOX2 IMPA1 PTK7 STX2 VEGFA GPSM2 PDE4D
